Oguchi disease-1
Xenopus laevis, Alliance of Genome Resources disease annotations

A congenital stationary night blindness characterized by congenital static night blindness, a golden or gray-white discoloration of the fundus that disappears in the dark-adapted state and typically normal function of all other visual functions that has material basis in homozygous or compound heterozygous mutation in the SAG gene on chromosome 2q37.

Identifier: DOID:0110712
Synonyms: congenital stationary night blindness Oguchi type 1; CSNBO1
Parent terms: is a congenital stationary night blindness; is a autosomal recessive disease
Evidence codes: IEA electronic annotation

Associated genes (2):
- sag.L (S-antigen visual arrestin L homeolog): implicated via orthology, IEA based on SAG (Hsa)
- sag.S (S-antigen visual arrestin S homeolog): implicated via orthology, IEA based on SAG (Hsa)
